# Hypoglycemia

Organism: Homo sapiens
Source: Enrichr library GeDiPNet 2023
Set type: genes associated with a disease
Resource: http://gedipnet.bicnirrh.res.in/

Genes (194):
HRAS, GALT, TFAM, WDR11, CDON, CDKN1C, ASXL2, POU1F1, PTF1A, FBP1, PGM1, ROBO1, NDUFAF2, SERAC1, CACNA1C, TMEM126B, HESX1, DBT, TNF, MPI, ACADSB, GJA1, KCNQ1OT1, ETFB, DBH,
MTOR, UCP2, MTO1, AKT2, ACAT1, GPR161, PCCB, UQCRC2, UQCRB, MPV17, HNF4A, GLI2, NDUFAF4, GATAD2B, BCS1L, HMGCS2, EIF2AK3, KCNJ11, GCK, GPC3, APC2, PDX1, DNAJC19, AGL, MCCC2,
NDUFS6, LHX4, ETFA, PCK2, NDUFS8, HNF1A, NDUFS1, MT-ND3, AUH, NNT, NOTCH3, ETFDH, GCDH, NR3C1, CTDP1, SOX3, NDUFV1, ATP5F1D, NUBPL, SLC37A4, SAMD9, SEPSECS, CEL, SGPL1, HADHA,
SETD2, NDUFB3, LRPPRC, GALC, MICOS13, PROKR2, ALDOB, GK, KDM6A, NDUFS3, TANGO2, CA5A, ZMPSTE24, NDUFV2, SOD2, NR1H4, PROP1, NDUFA6, NDUFAF5, WAC, DGUOK, MLYCD, NDUFB11, KCNQ1, NDUFAF1,
NSD1, ATP7A, RNF125, KCNMA1, IGF2, PPM1B, PCCA, HSD3B2, SLC52A1, GSR, WARS2, GH1, NDUFS7, UQCC3, PIGQ, NDUFB9, PAX4, KLF11, MT-ND2, INS, MPC1, FAH, PYGL, POMP, SUCLG1,
PPARA, GYS2, PC, H19, TRIP11, SLC35A2, NDUFS4, SLC3A1, ACSF3, SERPINA1, KCNMA1-AS1, COG7, CPT1A, MT-ND1, SLC22A5, HMGCL, ACADM, DMXL2, FOXRED1, ACAD9, RARB, H19-ICR, SLC25A20, NDUFA1, PREPL,
PTEN, MRPS2, BCKDHB, DLD, APPL1, NDUFAF3, PPP2R5D, INSR, CLPB, NEUROD1, CAMKMT, TIMMDC1, PNPO, PURA, NFKB2, PHKA2, GHR, NDUFS2, CYB561, OTX2, PCK1, NBAS, MRPS7, GHSR, IGF1,
TBX19, NDUFB10, BCKDHA, CYP21A2, BLK, ABCC8, G6PC1, COG8, IL1B, HADH, OTC, MCCC1, CYP11A1, MEN1, NDUFA11, PRKAG2, HSD17B10, GPC4, EIF2S3
